adenosine transport
Sus scrofa, Gene Ontology annotations

The directed movement of adenosine, adenine riboside, into, out of or within a cell, or between cells, by means of some agent such as a transporter or pore.

Identifier: GO:0032238
Parent terms: is a nucleoside transport
Aspect: biological process
Evidence codes: IEA electronic annotation

Genes annotated directly (3):
- SLC28A2 (solute carrier family 28 member 2): involved in, IEA
- SLC29A2 (solute carrier family 29 member 2): involved in, IEA
- SLC29A4 (solute carrier family 29 member 4): involved in, IEA
